# metal-dependent deubiquitinase activity

Organism: Homo sapiens
Source: Harmonizome dataset GO Molecular Function Annotations 2023
Set type: molecular function
Association: gene-molecular function associations from curated gene annotations
Measurement: association by literature curation

Genes (9):
COPS5 COPS6 DEPDC1B EIF3F EIF3H MYSM1 PRPF8 PSMD14 PSMD7

Link: http://amigo.geneontology.org/amigo/term/GO:0140492
